Compound: CHEMBL211740
Species: Homo sapiens
Database: DSigDB
Evidence: ChEMBL activity

Targets (3):
- NPC1 (NPC intracellular cholesterol transporter 1): Potency 3162.3 nM
- RAB9A (RAB9A, member RAS oncogene family): Potency 2511.9 nM
- SMN1; SMN2: Potency 11220.2 nM
